Organism: Homo sapiens
Source: Harmonizome dataset GeneRIF Biological Term Annotations
Set type: biological term
Association: gene-biological term associations from literature-supported statements describing functions of genes
Measurement: association by literature curation

Genes (159):
ABCA4, ACADM, ACKR1, ADARB1, ADIPOQ, ADORA2A, AGER, AGTR1, ANGPT2, AOC3, APC, APOC2, APOE, ATL1, BDNF, CALR, CAMK2A, CCN2, CCND1, CD209, CD40, CDKN1A, CETP, CHIT1, CLCA1,
CRP, CTLA4, CTNNB1, CXCL10, CXCL12, CXCL8, CXCR4, CYP2U1, CYP3A4, CYP7B1, DDHD2, DLK1, ENG, EPO, ERBB2, ESR1, ESR2, F2R, FA2H, FAH, FLG, FLT1, FMR1, FN1, FTL,
GATA3, GBA2, GH1, GNA14, H19, H6PD, HBA2, HIF1A, HLA-DQA1, HLA-DQB1, HNF4A, HRH4, HSD11B2, HTRA1, IAPP, ICAM1, IFNA1, IFNG, IGF1, IGFBP1, IGFBP3, IL10, IL12A, IL12B, IL18,
IL2, IL5, IL6R, INF2, INS, ITGB3, KDM2A, KDR, KIF5A, KRT9, LBP, LDHA, LEPR, LPA, LPL, MAGEA3, MAGEA4, MAOA, MIR155, MIR424, MMP1, MMP2, MMP26, MMP8, MMP9,
MPO, MT-ND1, NCF4, NDRG1, NIPA1, NOD1, NOD2, NOTCH3, NPC1, NPPB, NR1H3, OPA1, PAPPA, PGF, PKHD1, PMP22, PNPLA3, PROS1, RASSF1, RBP4, SAA1, SCN1A, SCN2A, SERPINE1, SGCE,
SHBG, SIAE, SIRT3, SLC16A10, SLC16A2, SLC2A3, SLC2A9, SPAST, SPG11, SPG7, SSTR2, STOX1, STOX2, TEX101, TFRC, TGFB1, THBD, TK1, TLR1, TLR2, TLR4, TLR6, TNF, TNFRSF11B, TNFRSF18,
TNFRSF8, TNFSF11, TREM1, TSPY1, UBQLN2, VCAM1, VDR, VEGFA, ZFYVE26

Set: complicated
